# glycine oxidase activity

Organism: Caenorhabditis elegans
Source: Gene Ontology annotations
Aspect: molecular function
Evidence codes: EXP inferred from experiment; IEA electronic annotation

Catalysis of the reactions: (1) glycine + H2O + O2 = glyoxylate + NH4+ + H2O2; (2) D-alanine + H2O + O2 = pyruvate + NH4+ + H2O2; (3) sarcosine + H2O + O2 = glyoxylate + methylamine + H2O2; (4) N-ethylglycine + H2O + O2 = glyoxylate + ethylamine + H2O2.

Genes annotated directly (1):
- daao-1 (D-amino-acid oxidase): enables, EXP PMID:17140416; EXP PMID:20564561; EXP PMID:20603179; IEA

Identifier: GO:0043799
Synonyms: glycine:oxygen oxidoreductase (deaminating)
Parent terms: is a D-amino-acid oxidase activity
